Organism: Rattus norvegicus
Source: Rat Genome Database disease ontology annotations
Evidence codes: IEP expression pattern; IMP mutant phenotype; ISO sequence orthology; ISS sequence or structural similarity

Genes annotated directly (117):
- Abcb1a (ATP binding cassette subfamily B member 1A): IEP PMID:19323616
- Abcb1b (ATP-binding cassette, sub-family B member 1B): IEP PMID:19323616
- Ace (angiotensin I converting enzyme): IEP PMID:24775918 | severity, ISO PMID:19482546 | susceptibility, ISO PMID:20182789
- Adora1 (adenosine A1 receptor): IMP PMID:18787037
- Adrb1 (adrenoceptor beta 1): susceptibility, ISO PMID:20948559
- Ago2 (argonaute RISC catalytic component 2): ISO from ClinVar PMID:25741868
- Agtpbp1 (ATP/GTP binding carboxypeptidase 1): ISO from ClinVar PMID:25741868
- Alms1 (ALMS1, centrosome and basal body associated protein): ISO from ClinVar PMID:17594715
- Alx4 (ALX homeobox 4): ISO from ClinVar PMID:19692347
- App (amyloid beta precursor protein): ISO PMID:35504110
- Arv1 (ARV1 fatty acid homeostasis modulator): ISO from ClinVar PMID:25741868
- Asxl2 (ASXL transcriptional regulator 2): ISO from ClinVar PMID:27693232
- Bdnf (brain-derived neurotrophic factor): ISO PMID:16061712
- Bicd2 (BICD cargo adaptor 2): ISO from ClinVar PMID:25741868
- Bmp7 (bone morphogenetic protein 7): ISS from MouseDO
- Cacna1a (calcium voltage-gated channel subunit alpha1 A): ISO from ClinVar PMID:25741868
- Camk2b (calcium/calmodulin-dependent protein kinase II beta): ISO from ClinVar PMID:28492532
- Camk2d (calcium/calmodulin-dependent protein kinase II delta): ISO from ClinVar PMID:25741868
- Ccl2 (C-C motif chemokine ligand 2): ISO PMID:20855682
- Ccl5 (C-C motif chemokine ligand 5): severity, ISO PMID:20847078
- Chd2 (chromodomain helicase DNA binding protein 2): ISO from ClinVar PMID:25384982
- Chd4 (chromodomain helicase DNA binding protein 4): ISO from ClinVar PMID:25741868
- Chd7 (chromodomain helicase DNA binding protein 7): ISO from ClinVar PMID:25741868
- Col2a1 (collagen type II alpha 1 chain): ISO from ClinVar PMID:15895462
- Col6a1 (collagen type VI alpha 1 chain): ISO from ClinVar PMID:25741868
- Crp (C-reactive protein): ISO PMID:21493247
- Csnk2a1 (casein kinase 2 alpha 1): ISO from ClinVar PMID:11574463
- Ctsk (cathepsin K): ISO from ClinVar PMID:10074491
- Ctss (cathepsin S): ISO PMID:33062070
- Cxcl6 (C-X-C motif chemokine ligand 6): ISO PMID:15988615
- Cyba (cytochrome b-245 alpha chain): severity, ISO PMID:20367952
- Cysltr1 (cysteinyl leukotriene receptor 1): ISO PMID:18490405
- Cysltr2 (cysteinyl leukotriene receptor 2): ISO PMID:18490405
- Ddc (dopa decarboxylase): ISO from ClinVar PMID:25001633
- Ddx3x (DEAD-box helicase 3, X-linked): ISO from ClinVar PMID:25741868
- Dennd5b (DENN domain containing 5B): ISO from ClinVar PMID:25741868
- Edn1 (endothelin 1): IEP PMID:19358946; ISO PMID:17198911; ISO PMID:18580062
- Ednra (endothelin receptor type A): IEP PMID:19358946; ISO from CTD PMID:20083432; ISO PMID:20083432
- Eln (elastin): ISO from ClinVar PMID:28492532
- Fgfr3 (fibroblast growth factor receptor 3): ISO from ClinVar PMID:10607835
- Flvcr1 (FLVCR choline and heme transporter 1): ISO from ClinVar PMID:21070897
- Gata4 (GATA binding protein 4): ISO from ClinVar PMID:28492532
- Gc (vitamin D binding protein): susceptibility, ISO PMID:30782293
- Gch1 (GTP cyclohydrolase 1): ISO from ClinVar PMID:23660475
- Ghrh (growth hormone releasing hormone): ISO PMID:16750036 | treatment, ISO PMID:23815362
- Ghrl (ghrelin and obestatin prepropeptide): IEP PMID:26943473
- Ghsr (growth hormone secretagogue receptor): IEP PMID:26943473; ISO from ClinVar PMID:25741868
- Gnas (GNAS complex locus): ISO from ClinVar PMID:10980525
- Hbb-b1 (hemoglobin, beta adult major chain): severity, ISO PMID:19774216
- Hcrt (hypocretin neuropeptide precursor): ISO PMID:15627867
- Hgsnat (heparan-alpha-glucosaminide N-acetyltransferase): ISO from ClinVar PMID:25741868
- Hmox1 (heme oxygenase 1): ISO PMID:17511582
- Hp (haptoglobin): ISO PMID:19566894
- Icam1 (intercellular adhesion molecule 1): ISO PMID:20004360
- Il10 (interleukin 10): IEP PMID:22143914
- Il1b (interleukin 1 beta): IEP PMID:19342292; ISO PMID:20040038
- Il1rl1 (interleukin 1 receptor-like 1): ISO PMID:28960823
- Il33 (interleukin 33): severity, ISO PMID:28960823
- Il6 (interleukin 6): ISO PMID:20668869
- Itpr1 (inositol 1,4,5-trisphosphate receptor, type 1): ISO from ClinVar PMID:10664581
- Kif7 (kinesin family member 7): ISO from ClinVar PMID:16199547
- Kmt2a (lysine methyltransferase 2A): ISO from ClinVar PMID:22795537
- Kmt2c (lysine methyltransferase 2C): ISO from ClinVar PMID:25741868
- Lep (leptin): ISO PMID:18606530
- Lepr (leptin receptor): susceptibility, ISO PMID:18204169
- Ltc4s (leukotriene C4 synthase): ISO PMID:25211287
- Magel2 (MAGE family member L2): ISO from ClinVar PMID:25473036
- Mapt (microtubule-associated protein tau): ISO PMID:35504110
- Mecp2 (methyl CpG binding protein 2): ISO from ClinVar PMID:10508514
- Megf10 (multiple EGF-like domains 10): ISO from ClinVar PMID:25741868
- Mmp9 (matrix metallopeptidase 9): ISO PMID:19652426 | disease progression, ISO PMID:20836084
- Mtor (mechanistic target of rapamycin kinase): ISO from ClinVar PMID:23636326
- Muc1 (mucin 1, cell surface associated): ISO PMID:19336590
- Ngf (nerve growth factor): ISO PMID:17667845
- Nos2 (nitric oxide synthase 2): ISO PMID:18098375 | severity, ISO PMID:18413499
- Nos3 (nitric oxide synthase 3): ISO PMID:16806535; ISO PMID:18651156; ISO PMID:20159829 | severity, ISO PMID:18413499
- Notch2 (notch receptor 2): ISO from ClinVar PMID:25741868
- Npc1 (NPC intracellular cholesterol transporter 1): ISO from ClinVar PMID:28492532
- Nr3c1 (nuclear receptor subfamily 3, group C, member 1): ISO PMID:15611350
- Nrg1 (neuregulin 1): susceptibility, ISO PMID:25325441
- Nsd1 (nuclear receptor binding SET domain protein 1): ISO from ClinVar PMID:25741868
- Ntrk1 (neurotrophic receptor tyrosine kinase 1): ISO PMID:17667845
- Pik3ca (phosphatidylinositol-4,5-bisphosphate 3-kinase, catalytic subunit alpha): ISO from ClinVar PMID:15016963
- Pla2g7 (phospholipase A2 group VII): ISO PMID:21698055
- Poc1a (POC1 centriolar protein A): ISO from ClinVar PMID:25741868
- Prr12 (proline rich 12): ISO from ClinVar PMID:25741868
- Ptgs2 (prostaglandin-endoperoxide synthase 2): ISO PMID:18413499
- Ptx3 (pentraxin 3): severity, ISO PMID:28960823
- Puf60 (poly-U binding splicing factor 60): ISO from ClinVar PMID:25741868
- Pura (purine rich element binding protein A): ISO from ClinVar PMID:25439098
- Qrich1 (glutamine-rich 1): ISO from ClinVar PMID:25741868
- Rela (RELA proto-oncogene, NF-kB subunit): ISO PMID:17013605
- Satb2 (SATB homeobox 2): ISO from ClinVar PMID:25741868
- Scn2a (sodium voltage-gated channel alpha subunit 2): ISO from ClinVar PMID:28492532
- Scn5a (sodium voltage-gated channel alpha subunit 5): ISO from ClinVar PMID:15840476
- Sdhd (succinate dehydrogenase complex subunit D): ISO from ClinVar PMID:25741868
- Selenon (selenoprotein N): ISO from ClinVar PMID:12192640
- Serpine1 (serpin family E member 1): ISO PMID:18330639
- Sftpb (surfactant protein B): ISO PMID:25953386
- Slc12a2 (solute carrier family 12 member 2): ISO from ClinVar PMID:25741868
- Slc35a2 (solute carrier family 35 member A2): ISO from ClinVar PMID:25741868
- Slc6a4 (solute carrier family 6 member 4): ISO PMID:19014073
- Slc9a3 (solute carrier family 9 member A3): ISO PMID:27606885
- Stat1 (signal transducer and activator of transcription 1): ISO from ClinVar PMID:28492532
- Tardbp (TAR DNA binding protein): exacerbates, ISO PMID:38104368
- Tbcd (tubulin folding cofactor D): ISO from ClinVar PMID:25741868
- Tmem208 (transmembrane protein 208): ISO from ClinVar PMID:25741868
- Tnf (tumor necrosis factor): ISO PMID:14633242; ISO PMID:20846669 | susceptibility, ISO PMID:19022640
- Tnfrsf1a (TNF receptor superfamily member 1A): ISO PMID:19148690
- Trappc4 (trafficking protein particle complex subunit 4): ISO from ClinVar PMID:25741868
- Ttn (titin): ISO from ClinVar PMID:17576681
- Tubb2a (tubulin, beta 2A class IIa): ISO from ClinVar PMID:25741868
- Tubb4a (tubulin, beta 4A class IVa): ISO from ClinVar PMID:22791712
- Ugp2 (UDP-glucose pyrophosphorylase 2): ISO from ClinVar PMID:25741868
- Vars2 (valyl-tRNA synthetase 2, mitochondrial): ISO from ClinVar PMID:25741868
- Vdr (vitamin D receptor): susceptibility, ISO PMID:30782293
- Zfx (zinc finger protein X-linked): ISO from ClinVar PMID:25741868

Genes annotated directly: ISO from ClinVar (20):
- Actb (actin, beta)
- Adar (adenosine deaminase, RNA-specific)
- Afg2b (AAA ATPase AFG2B)
- Ank3 (ankyrin 3)
- Ankrd11 (ankyrin repeat domain 11)
- Arid1b (AT-rich interaction domain 1B)
- Baz2b (bromodomain adjacent to zinc finger domain, 2B)
- Ctcf (CCCTC-binding factor)
- Eif2s3 (eukaryotic translation initiation factor 2 subunit gamma)
- Eif5a (eukaryotic translation initiation factor 5A)
- Gli2 (GLI family zinc finger 2)
- Hecw2 (HECT, C2 and WW domain containing E3 ubiquitin protein ligase 2)
- Kdm5b (lysine demethylase 5B)
- Kif5b (kinesin family member 5B)
- Las1l (LAS1-like, ribosome biogenesis factor)
- Lins1 (lines homolog 1)
- Nexmif (neurite extension and migration factor)
- Nrp2 (neuropilin 2)
- Slc17a5 (solute carrier family 17 member 5)
- Unc80 (unc-80 subunit of NALCN channel complex)

Shown not to apply (1):
- Slc6a4 : no association, ISO PMID:15867649; ISO PMID:16215942

Disease: obstructive sleep apnea
A sleep apnea that is characterized by repeated collapse and obstruction of the upper airway during sleep, which results in reduced airflow (hypopnea) or complete airflow cessation (apnea), oxygen desaturation, and arousals from sleep.
Identifier: DOID:0050848
Synonyms: obstructive sleep apneas; obstructive sleep apnea syndrome; OSAHS; Sleep Apnea Hypopnea Syndrome; upper airway resistance sleep apnea syndrome
Parent terms: is a sleep apnea
